# PDCD2L

Organism: Homo sapiens
Source: Harmonizome dataset Pathway Commons Protein-Protein Interactions
Set type: interacting protein
Association: protein-protein associations from low-throughput or high-throughput protein-protein interaction data
Measurement: association by data aggregation

programmed cell death 2-like.  (NCBI Entrez Gene Database, 84306)

Genes (89):
AASDHPPT AHCYL2 AKAP11 ALKBH2 ANKRD17 ATG7 C11orf58 CHEK1 CNN3 COPS6 CSNK2A1 CSNK2B CTTN CWC15 DDX24 DEPDC7 DMWD DNAJC9 EPB41L3 FARSB FTO GFM1 GFM2 GNPAT GPATCH4
GPHN GPN3 GYS1 HCFC1 HOXB9 HOXC9 ITGB1BP2 LARP7 LRRC1 MEPCE MICU1 MORF4L2 MRPL15 MRPL41 MRPL44 MRPL58 MRPL9 MRPS11 MRPS16 MRPS21 MRPS31 NRDC NRF1 NUP188 NUP93
PARK7 PARP1 PEX5 PIN1 PIP5K1A PLOD2 PLS3 POLR2G PPM1G PPP1R7 PPP2R2C PPP2R2D PRPF31 PSME3IP1 RAD54L2 RANGAP1 RARA RARB RARG RNF138 RNH1 RRBP1 SART1 SCRIB SDE2
SLC5A3 SLX1B SLX4 SRP14 TBC1D4 TCOF1 TK1 TTLL12 UBA5 UBC UBE2O UBR5 XPO5 ZNF282

Link: http://www.ncbi.nlm.nih.gov/gene/84306
